# cellular response to mycophenolic acid (GO:0071506)

Organism: Homo sapiens
Source: miEAA, GO Annotations indirect mature

microRNAs (77):
- hsa-miR-519c-3p
- hsa-miR-526b-3p
- hsa-miR-377-3p
- hsa-miR-93-5p
- hsa-miR-6832-5p
- hsa-miR-6733-5p
- hsa-miR-4458
- hsa-miR-6856-5p
- hsa-miR-363-5p
- hsa-miR-192-5p
- hsa-let-7g-5p
- hsa-let-7f-5p
- hsa-miR-5000-3p
- hsa-miR-4747-5p
- hsa-miR-215-5p
- hsa-miR-6079
- hsa-miR-6739-5p
- hsa-miR-26b-5p
- hsa-miR-20a-5p
- hsa-miR-7847-3p
- hsa-miR-6745
- hsa-miR-487a-3p
- hsa-miR-6836-5p
- hsa-miR-6132
- hsa-miR-124-3p
- hsa-miR-4640-5p
- hsa-miR-6880-5p
- hsa-miR-106b-5p
- hsa-miR-4451
- hsa-miR-3916
- hsa-miR-6730-5p
- hsa-miR-488-3p
- hsa-miR-5681a
- hsa-miR-6794-5p
- hsa-miR-181a-5p
- hsa-miR-4716-3p
- hsa-miR-183-5p
- hsa-miR-20b-5p
- hsa-miR-625-5p
- hsa-miR-3153
- hsa-miR-519b-3p
- hsa-miR-4533
- hsa-let-7c-5p
- hsa-miR-1909-3p
- hsa-miR-191-5p
- hsa-let-7d-5p
- hsa-let-7a-5p
- hsa-miR-3125
- hsa-miR-6758-5p
- hsa-miR-4500
- hsa-miR-3179
- hsa-miR-6895-5p
- hsa-let-7i-5p
- hsa-miR-184
- hsa-miR-17-5p
- hsa-miR-3927-3p
- hsa-miR-3202
- hsa-miR-6851-5p
- hsa-miR-3689d
- hsa-miR-4726-5p
- hsa-miR-106a-5p
- hsa-miR-519d-3p
- hsa-let-7e-5p
- hsa-miR-6088
- hsa-miR-4436a
- hsa-miR-143-3p
- hsa-miR-3122
- hsa-miR-29b-3p
- hsa-miR-519a-3p
- hsa-let-7b-5p
- hsa-miR-5196-5p
- hsa-miR-6831-5p
- hsa-miR-6722-3p
- hsa-miR-6859-5p
- hsa-miR-146b-3p
- hsa-miR-4770
- hsa-miR-98-5p
